# GOCC_CASPASE_COMPLEX

Organism: Mus musculus
Source: MSigDB 2026.2.Mm, GO cellular component

caspase complex

Members (18):
- Capn1 (calpain 1)
- Capn2 (calpain 2)
- Capns1 (calpain, small subunit 1)
- Capns2 (calpain, small subunit 2)
- Casp1 (caspase 1)
- Casp2 (caspase 2)
- Casp3 (caspase 3)
- Casp6 (caspase 6)
- Casp7 (caspase 7)
- Casp8 (caspase 8)
- Casp9 (caspase 9)
- Cflar (CASP8 and FADD-like apoptosis regulator)
- Fadd (Fas associated via death domain)
- Gpaa1 (GPI anchor attachment protein 1)
- Pigk (phosphatidylinositol glycan anchor biosynthesis, class K)
- Pigs (phosphatidylinositol glycan anchor biosynthesis, class S)
- Pigt (phosphatidylinositol glycan anchor biosynthesis, class T)
- Pigu (phosphatidylinositol glycan anchor biosynthesis, class U)

Exact source: GO:0008303
